focal segmental glomerulosclerosis 3
Rattus norvegicus, Rat Genome Database disease ontology annotations

A focal segmental glomerulosclerosis that has material basis in loss of function mutation in the CD2AP gene on chromosome 6p12.3.

Identifier: DOID:0112245
Synonyms: CD2AP-related condition; FSGS3
Parent terms: is a autosomal genetic disease; is a focal segmental glomerulosclerosis
Evidence codes: ISO sequence orthology; ISS sequence or structural similarity

Genes annotated directly (1):
- Cd2ap (CD2-associated protein): ISO from OMIM; ISO from ClinVar PMID:10514378; ISS from MouseDO
